Gene set: eml4
Organism: Homo sapiens
Source: Harmonizome dataset GeneRIF Biological Term Annotations
Set type: biological term
Association: gene-biological term associations from literature-supported statements describing functions of genes
Measurement: association by literature curation
echinoderm microtubule associated protein like 4. This gene is a member of the echinoderm microtubule associated protein-like family. The encoded WD-repeat protein may be involved in microtubule formation. Abnormal fusion of parts of this gene with portions of the anaplastic lymphoma receptor tyrosine kinase gene, which generates EML4-ALK fusion transcripts, is one of the primary mutations associated with non-small cell lung cancer. Alternative splicing of this gene results in two transcript variants. [provided by RefSeq, Jan 2015] (NCBI Entrez Gene Database, 27436)

Genes (2):
ALK, EML4
